Organism: Saccharomyces cerevisiae S288C
Source: Gene Ontology annotations
Aspect: biological process
Evidence codes: IGI genetic interaction; IMP mutant phenotype

Genes annotated directly (4):
- RAD1 (ssDNA endodeoxyribonuclease RAD1): involved in, IMP PMID:1411547; IMP PMID:7891718
- MSH3 (mismatch repair protein MSH3): involved in, IGI with RAD1 PMID:9256462; IMP PMID:9256462
- MSH2 (mismatch repair ATPase MSH2): involved in, IMP PMID:10523644; IGI with RAD1 PMID:9256462; IMP PMID:9256462
- RAD10 (DNA repair protein RAD10): involved in, IMP PMID:7891718

Further genes annotated to more specific terms (2):
SAW1, SLX4

GO term: removal of nonhomologous ends
The removal of nonhomologous sequences at the broken 3' single-strand DNA end before DNA repair synthesis can occur.
Identifier: GO:0000735
Parent terms: is a DNA metabolic process
Child terms with annotated genes: double-strand break repair via single-strand annealing, removal of nonhomologous ends (4)
